Organism: Homo sapiens
Source: miEAA, TransmiR Transcription factors precursor

microRNAs (2):
hsa-mir-10396a, hsa-mir-3648-2

microRNA set: HMGN1
